# DRAP1 (DR1 associated protein 1)

Organism: Homo sapiens
Source: ChEA3 tissue library, adipose
Content: genes co-expressed with the factor in samples of this tissue

Co-expressed genes (300):
NHP2, POP7, DOHH, NTMT1, MPG, PRELID1, CUTA, CCDC137, PPP1R14B, SEC13, TBCB, EIF5A, S100A16, PUF60, HOMER3, FDX2, PPP4C, TUBB4B, PFN1, CLMB, SIRT6, SNRPB, ZMYND19, TMEM250, SSNA1,
MIF, MRPL28, MRM1, AP2S1, LMAN2, ATAD3A, MYDGF, SURF2, EMC6, DDA1, MANF, NT5C, YIF1A, BOP1, COPE, FARSA, SEC61B, DNLZ, CHLSN, B4GALT2, MRPS34, JOSD2, PDLIM4, ALYREF, TSR3,
BOLA2B, REXO4, HSPBP1, ACOT7, CTU1, SLX9, YIPF2, UBE2S, C11orf68, NOC2L, SMIM29, ELOB, CAVIN3, TBL3, GFUS, TUBB6, TRMT61A, NACC1, MZT2B, MRPL12, TSSC4, PGAM1, SAC3D1, FIBP, RPUSD1,
MRPL4, FAM174C, TPI1, NICOL1, DVL1, FBXW9, RBM42, ADAT3, NXT1, TRAF2, CHMP1A, OAZ1, TMUB1, MAD2L2, UQCC4, RUVBL2, GIPC1, PTGES2, CIAO2B, GEMIN7, PDCD5, YIF1B, NAA38, METTL26, UBE2J2,
MRPS12, LIN7B, RANGAP1, MAP2K2, SWI5, THOP1, NDUFA11, TMEM115, EMD, LSM4, CHCHD2, HRAS, ENTR1, CANT1, MRPS24, SLC35A2, SNRPC, ZNF787, CLTA, ATP5IF1, C19orf53, AURKAIP1, SCYL1, SELENOM, KIAA2013,
RNH1, B3GAT3, RIC8A, CLPP, SDF2L1, VARS1, TXNDC17, GPANK1, CDCA4, TADA3, U2AF2, ARPC1B, SPINDOC, PHPT1, GALK1, C1orf122, PSMG3, JPT1, ZFPL1, LGALS1, ETHE1, MRPL43, WDR46, MIEN1, RRS1,
KTI12, EBNA1BP2, RPL36, SPSB2, DNAAF5, ZNF408, DPM2, SCAND1, ROMO1, POLR3H, RP11-73M18.2, TOMM34, SDHAF1, ACD, KLF16, AHSA1, LRRC59, RAN, ETV2, UBE2M, SLC39A3, STIP1, MLST8, UBL7, CDK4,
POLR2I, SLC52A2, ABHD16B, MBD3, CBR1, ZNF511, BLOC1S4, PPP1CA, SMARCB1, EIF4EBP1, TEDC2, NUDC, NUDT1, AC004967.7, C11orf24, POLR2L, PFDN2, MRPL38, GNB1L, ERCC2, NAA10, BAD, FTSJ1, MRPS26, ZNF296,
NPM3, VKORC1, PLPP7, FUOM, KCTD17, RPL26L1, CKS2, MYPOP, TSEN34, PIERCE1, MCRIP1, ORAI1, NCLN, CCNE1, DGCR6L, SGTA, THAP4, PDAP1, MRPL14, NME1, COMMD5, STOML2, PDCD2L, PSMD2, SH3GL1,
MRPL17, MRPL52, ZNRD2, PFKP, PSMD3, SSR4, CENPB, ADPRS, PHLDA2, NOSIP, WRAP53, EXOSC4, RELL2, HMGA1, RPL8, WDR5, MICOS13, ADRM1, PTRH1, ATP5MC1, ELK1, AIP, MACROD1, PAXX, RPS6KA4,
ZNF668, STUB1, ANTKMT, PUSL1, NOC4L, ALKBH7, RRP1, AKT1S1, NELFE, CMC4, SIGMAR1, ZNF628, IRF2BP1, CHCHD6, TSPAN17, COX8A, REXO2, KLHL17, ARHGDIA, PTDSS2, DNPH1, OXLD1, PAOX, PPAN, KCTD5,
EIF3G, COLGALT1, MRPL18, NSUN5, TUBG1, SF3B4, GET3, BRMS1, LMNB2, RPLP1, NAB2, NDUFC1, SRM, EVA1B, CHMP6, SLC35B2, CKAP4, TNFRSF12A, LYPLA2, DPM3, ZGPAT, SH3BP5L, GPAA1, TRIM28, KATNB1
